# SMR000103217

Organism: Homo sapiens
Source: DSigDB
Evidence: PubChem bioassay activity

Targets (38):
- SAE1 (SUMO1 activating enzyme subunit 1)
- MMP13 (matrix metallopeptidase 13)
- RUNX1 (RUNX family transcription factor 1): IC50 4.2 uM
- PSIP1 (PC4 and SRSF1 interacting protein 1)
- PPP5C (protein phosphatase 5 catalytic subunit)
- CASP3 (caspase 3)
- MPI (mannose phosphate isomerase)
- CBFB (core-binding factor subunit beta): IC50 4.2 uM
- APOBEC3G (apolipoprotein B mRNA editing enzyme catalytic subunit 3G): Average IC50 0.92 uM
- USP1 (ubiquitin specific peptidase 1): Potency 12.5893 uM
- GAPDH (glyceraldehyde-3-phosphate dehydrogenase)
- DRD2 (dopamine receptor D2)
- NCOA1 (nuclear receptor coactivator 1): EC50 8.811 uM
- GAA (alpha glucosidase): Potency 31.6228 uM
- TRA (T cell receptor alpha locus)
- GSTO1 (glutathione S-transferase omega 1)
- THRB (thyroid hormone receptor beta): Potency 31.6228 uM
- PRMT1 (protein arginine methyltransferase 1)
- PPME1 (protein phosphatase methylesterase 1)
- EIF4H (eukaryotic translation initiation factor 4H)
- UBA2 (ubiquitin like modifier activating enzyme 2)
- LYPLA2 (lysophospholipase 2)
- VDR (vitamin D receptor): Potency 79.4328 uM
- DNMT1 (DNA methyltransferase 1)
- SMAD3 (SMAD family member 3): Potency 11.2202 uM
- ESR2 (estrogen receptor 2)
- APAF1 (apoptotic peptidase activating factor 1)
- NCOA3 (nuclear receptor coactivator 3)
- KPNA2 (karyopherin subunit alpha 2): EC50_uM 112.7 uM
- PADI4 (peptidyl arginine deiminase 4)
- ALOX15 (arachidonate 15-lipoxygenase): Potency 3.9811 uM
- UBE2I (ubiquitin conjugating enzyme E2 I)
- POLH (DNA polymerase eta): Potency 31.6228 uM
- NCOA2 (nuclear receptor coactivator 2)
- MAPT (microtubule associated protein tau): Potency 7.9433 uM; Potency 14.1254 uM
- PPARG (peroxisome proliferator activated receptor gamma): EC50 8.811 uM
- WRN (WRN RecQ like helicase): Potency 50.1187 uM
- SUMO1 (small ubiquitin like modifier 1)
